# cpsf

Organism: Homo sapiens
Source: Harmonizome dataset GeneRIF Biological Term Annotations
Set type: biological term
Association: gene-biological term associations from literature-supported statements describing functions of genes
Measurement: association by literature curation

Genes (7):
CLP1, CPSF3, CPSF4, CPSF6, SYMPK, TUT1, WDR33
